PD230255
Homo sapiens, Probes & Drugs

Targets (19):
- L3MBTL1 (L3MBTL histone methyl-lysine binding protein 1): biochemical pActivity 5.3
- THRB (thyroid hormone receptor beta): biochemical pActivity 4.55
- ATM (ATM serine/threonine kinase): biochemical pActivity 5.4
- PHKA2 (phosphorylase kinase regulatory subunit alpha 2): biochemical pActivity 4.7
- HTT (huntingtin): biochemical pActivity 4.45
- NPSR1 (neuropeptide S receptor 1): biochemical pActivity 4.9
- KDM4E (lysine demethylase 4E): biochemical pActivity 5.15
- ALDH1A1 (aldehyde dehydrogenase 1 family member A1): biochemical pActivity 5.0
- MAPT (microtubule associated protein tau): biochemical pActivity 5.55
- MEN1 (menin 1): biochemical pActivity 5.0
- MAPK1 (mitogen-activated protein kinase 1): biochemical pActivity 5.0
- AMPC: biochemical pActivity 4.05
- FBXO3 (F-box protein 3): biochemical pActivity 5.55
- MCL1 (MCL1 apoptosis regulator, BCL2 family member): biochemical pActivity 5.83
- KMT2A (lysine methyltransferase 2A): biochemical pActivity 5.0
- RORC (RAR related orphan receptor C): biochemical pActivity 4.7
- TGR: biochemical pActivity 5.65
- HPGD (15-hydroxyprostaglandin dehydrogenase): biochemical pActivity 5.1
- FFP: biochemical pActivity 4.55
